Organism: Homo sapiens
Source: Rat Genome Database disease ontology annotations
Evidence codes: IAGP association of genotype and phenotype

Genes annotated directly (8):
- FOXI1 (forkhead box I1): IAGP from ClinVar
- SLC34A1 (solute carrier family 34 member 1): IAGP from ClinVar PMID:25741868
- ATP6V1C2 (ATPase H+ transporting V1 subunit C2): IAGP from ClinVar PMID:31959358
- ATP6V0A4 (ATPase H+ transporting V0 subunit a4): IAGP from ClinVar; IAGP from ClinVar PMID:12414817; IAGP from ClinVar PMID:25741868; 1 more
- CLCN5 (Cl-/H+ antiporter 5): IAGP from ClinVar PMID:24081861
- SLC4A2 (solute carrier family 4 member 2): IAGP from ClinVar PMID:31959358
- WDR72 (WD repeat domain 72): IAGP from ClinVar PMID:25741868; IAGP from ClinVar PMID:31959358
- SLC4A1 (solute carrier family 4 member 1 (Diego blood group)): IAGP from ClinVar PMID:11934690; IAGP from ClinVar PMID:25741868

Further genes annotated to more specific terms (1):
ATP6V1B1

Disease: Distal Renal Tubular Acidosis
Identifier: DOID:9007406
Parent terms: is a renal tubular acidosis
Child terms with annotated genes: autosomal recessive distal renal tubular acidosis 3 with or without sensorineural hearing loss (2); Distal Renal Tubular Acidosis 2 with Progressive Nerve Deafness (1); Distal Renal Tubular Acidosis, with Normal Red Cell Morphology (1); Distal Renal Tubular Acidosis 1 (1); Distal Renal Tubular Acidosis 4 with Hemolytic Anemia (2)
